# gfi1b

Organism: Homo sapiens
Source: Harmonizome dataset GeneRIF Biological Term Annotations
Set type: biological term
Association: gene-biological term associations from literature-supported statements describing functions of genes
Measurement: association by literature curation

growth factor independent 1B transcription repressor. This gene encodes a zinc-finger containing transcriptional regulator that is primarily expressed in cells of hematopoietic lineage. The encoded protein complexes with numerous other transcriptional regulatory proteins including GATA-1, runt-related transcription factor 1 and histone deacetylases to control expression of genes involved in the development and maturation of erythrocytes and megakaryocytes. Mutations in this gene are the cause of the autosomal dominant platelet disorder, platelet-type bleeding disorder-17. Alternate splicing results in multiple transcript variants. [provided by RefSeq, Aug 2014] (NCBI Entrez Gene Database, 8328)

Genes (16):
- ABL1 (ABL proto-oncogene 1, non-receptor tyrosine kinase)
- BAD (BCL2 associated agonist of cell death)
- BCR (BCR activator of RhoGEF and GTPase)
- GATA1 (GATA binding protein 1)
- GATA2 (GATA binding protein 2)
- GATA3 (GATA binding protein 3)
- GFI1 (growth factor independent 1 transcriptional repressor)
- GFI1B (growth factor independent 1B transcriptional repressor)
- HMGB2 (high mobility group box 2)
- KDM1A (lysine demethylase 1A)
- POU2F1 (POU class 2 homeobox 1)
- RCOR1 (REST corepressor 1)
- RUNX1T1 (RUNX1 partner transcriptional co-repressor 1)
- SLC22A1 (solute carrier family 22 member 1)
- TAL1 (TAL bHLH transcription factor 1, erythroid differentiation factor)
- TCF3 (transcription factor 3)
